Organism: Homo sapiens
Source: Rat Genome Database disease ontology annotations
Evidence codes: IAGP association of genotype and phenotype; ISS sequence or structural similarity

Genes annotated directly (2):
- DLL3 (delta like canonical Notch ligand 3): IAGP from ClinVar; IAGP from OMIM; IAGP from ClinVar PMID:10742114; 6 more
- MESP2 (mesoderm posterior bHLH transcription factor 2): IAGP from ClinVar PMID:25741868

Disease: spondylocostal dysostosis 1
A spondylocostal dysostosis that has material basis in homozygous or compound heterozygous mutation in the DLL3 gene on chromosome 19q13.2.
Identifier: DOID:0112365
Synonyms: autosomal recessive spondylocostal dysostosis 1; costovertebral dysplasia; DLL3-related condition; DLL3-related disorder; Jarcho-Levin syndrome; SCDO1
Parent terms: is a syndrome; is a Spondylocostal Dysostosis, Autosomal Recessive; is a Multiple Abnormalities; is a Diaphragmatic Hernia
